# HCE-4

Organism: Homo sapiens
Source: Harmonizome dataset COSMIC Cell Line Gene Mutation Profiles
Set type: cell line
Association: gene-cell line associations by mutation of gene in cell line
Measurement: gene mutation by data aggregation

Human esophageal carcinoma cell line. (BRENDA Tissue and Enzyme Source Ontology, BTO_0005572)

Genes (582):
TMEM54 YY1AP1 MBD2 ARAP1 OR2M4 ZNF780B OR2T6 PHC1P1 ACAD11 DAAM1 KRT76 ASPG HMGB1 OR10Z1 MUC3B COX8C ANKRD12 DDX24 NME1 OR10X1 OPRPN ABCA8 ERN2 PHLDB2 REXO1
RFPL3 TMTC3 NLE1 VCPIP1 ATP5MC3 CNTNAP1 TRPC1 MYPN SMG1 SKA3 DNAJC14 PDE4DIP REV3L ALG14 DSCC1 ODF2L SMAP2 OR2AK2 NPIPB15 SSBP1 PPFIA1 CUL9 IRX6 MTM1 ECHS1
PCLO MORC2 DLEC1 POU5F1B CDAN1 KIAA1210 ZSCAN21 BSN DNAH2 ASTE1 CEP112 MMS19 TNPO3 PATJ KNL1 PTDSS1 FAM120C ATF7IP NEB ATP6V0A2 KRT31 TBCC CSRNP1 FNBP1L RIF1
DGKB MTUS1 NRP1 AMPH ZHX1 DYNC1LI2 WIPF3 PIK3C2G RTN4 DUOXA1 HIP1 ABCD2 DHCR24 NOVA2 UNC5A PFAS ZNF407 N4BP3 KIF13A IFNA8 GAN NOTCH2NLA RRP12 USH2A RAET1G
ZNF90 ZNF804B CBX4 MAN2C1 STT3B EPHB3 CPPED1 HSF2 XCL2 ACSM2A CACNA1H SMARCAL1 SLC38A9 LMTK2 PSAP SRCIN1 ANO6 SRCAP ACSL6 PRAG1 RIPK4 TMLHE OR4C12 MAD1L1 ZNF816
KRTAP4-5 LONP1 WDR27 NIFK NF1 MIOX DNAI2 POTEC CFLAR MMP26 DGKI KRTAP10-2 RBM19 PARP12 SANBR DDX60 PUS7 TRAPPC2L CAPN5 HAUS8 RGS22 ZNF292 DHX32 PANX3 PFN1
NME2P1 PDZRN4 LCN9 RHEB VIRMA MCF2 FHDC1 GOLGA8G USP42 KRT83 KYAT3 CITED1 STAG2 OR52M1 MUC17 ERC1 NDUFA13 ATXN10 NPY4R LONP2 OTOGL SYTL2 WDR24 AKR1D1 PSIP1
ACMSD SEL1L3 ATN1 CDH9 MAML3 HYDIN AGTR1 HEPHL1 CASZ1 HCFC1 EGLN2 TSLIG3B LCK GAS2L1 XIRP2 TMEM87A PAK1 USP32 BCAP29 STAT3 USP14 EPHB1 ARHGAP30 GPR149 ZNF253
DHX9 KIR2DL3 OR9I1 SACK1G SATL1 UAP1L1 OR3A1 HERC2 FBXL4 IGF2BP3 CCDC38 CYB5R5 PABPC1 SLC6A17 IGSF6 TG GPR25 COG1 CGB1 ZNF84 ASPH MUC12 TM6SF1 KIAA1671 OPN4
ADD3 TIMP2 SYNPO2 SYK CDC42BPB GASK1A SPO11 SLC2A1 SLC48A1 WFS1 ZFYVE28 PLA2G4E SYNE1 OCEL1 ANKEF1 ZFR HSPG2 NAT10 BIRC6 GABRD RPAP3 ADM2 CEP72 ZNF234 KRT6A
TTLL5 SLC35H1 PSMC1 RPUSD1 AK9 ATP6V1E1 IFNGR1 SLC39A5 SELENOP DST PLEC EXO5 H2AC15 RFX7 WNT16 RELN FCRL5 FANCA MOCS1 DPP9 AMOT NCAM1 SCNN1G KIR2DL4 MELK
FAT2 ABCA4 OR1D5 RAB40B TLN1 RAD23A KIF20B IFNA14 COL10A1 MUC3A ABCC9 CREBBP PPP6R2 SPTAN1 HEATR5B GOLGB1 TRRAP ITGAM EIF4G2 DSCAM PKLR DOLK SPEN CPVL LEPR
SLC26A2 TENM4 FAM135B ACSM5 DUOXA2 SNURF CRAT HHATL KRTAP1-4 PIK3AP1 ATE1 CDV3 ZBTB20 ZFYVE9 PKD1 HLA-DQB1 ZFP36L2 DCLK1 CWC22 CYP27B1 ORC3 KAT5 SERPINH1 LAMB4 PRKAG3
KMT5B TOP1MT ADGRL1 NME1-NME2 TDRD12 GBA2 RNF213 ADCY8 ATAD2 CNGB3 OR6N2 OR4N4 NOC4L TXNDC8 DISP1 VPS13B SLC6A5 TRAP1 DNAH3 KIF1B DSE IRS1 ZIM3 ZFP69B PUS1
SOAT2 RECQL4 SERPINA2 ZNF99 SH3BP2 CEP192 DNAAF11 INVS HHLA1 ERGIC1 H2BC8 MRM3 POLR2E STK32A MRGPRX3 NIBAN2 PFKFB4 SPDYE4 MAPK7 IFNW1 TONSL GPATCH4 NRXN1 ELF2 CSMD3
ZNF285 NUP133 MAP7D3 PTPN22 GON4L LDB3 ZGPAT RFFL NRIP3 CCDC150 NGLY1 ALG5 TRIO GCNT1 KLHL32 PHACTR3 FHOD3 SUSD2 TMEM128 ZPLD1 MYB LMF1 SYNE2 CCDC40 ELOA2
OTOF FIGNL1 COL4A3 HTR3E ZNF200 TMEM105 LILRA6 TTC39C OR10T2 KLHL1 PLEKHG6 ERCC6L TNRC6B USP9X ERCC3 TCIRG1 SPINK5 TMCO5A LOXHD1 TNIP3 KCNT1 CDK11A COL11A1 RAD51D MYO5C
PCDHA7 KATNA1 RPS16 TRMT10C ASAP1 ZNF212 MSI2 ITPR3 GLP2R KCNJ14 ADAMTS20 EIF4G1 DCLK2 ANPEP PFKM DACH2 NUP155 ZNF543 ARPC1A ANKRD18A EGF ZMYM3 ERGIC3 POLR1E GUF1
MRPL42 ITGA10 GOLGA6L10 TECPR2 TTC16 NR1I3 NEXMIF KIF18B OVGP1 VNN1 NETO1 RAB40C E4F1 SIGLEC14 RPL6 ZNF695 EIF3E RGS7 PTPRH LRRC37A FOXA3 AARS1 NBPF10 DNAH5 ZNF662
MAGEA3 MDC1 MYO18A AKAP6 POTEJ PABPC5 AHNAK HERC1 SPTBN4 IGSF9B TTN HDAC10 PCBP4 LILRB3 MUCL1 LMBRD1 ACACB RPGRIP1L AHNAK2 PKDREJ CD1C FRG2C RETN TMEM132E ADAMTSL2
CDK11B TOP2B SOHLH2 WDR55 IFI35 CR1 EYA1 MICALL1 NSUN5 NR2E3 MUC19 PSME4 NOD1 GOLM2 PXYLP1 MC1R CEP128 ITGAD NOL4 MIB2 NPHS1 PDE4B SLC45A3 GGT1 SH2B2
AFF2 PRDM9 SLX4 OR5L2 FRAS1 UBTD2 CUX2 STIL SLC35C1 LTBP2 ATRX CINP RAD21 HLA-C WHRN LINGO2 YJEFN3 DAPK1 PPL LIPH FLG2 MUC4 PLB1 UACA RBM23
UNC13C TP53 NUDT3 CYP2R1 EFNA1 ACIN1 TSSK3 OR1E2 ZNF527 SOX5 KIR3DL3 LRP1B NUP214 RIN2 DDX12P PDGFRB ANKRD62 ZNF568 OR1N1 DCHS1 DNAH9 NEBL NPAS2 ATMIN OR7G1
ALPP DPYSL5 FOLR3 ABCC6 SMCHD1 RHAG WWP1
